resistance to chemicals: decreased (LTX-109)
Saccharomyces cerevisiae S288C, Saccharomyces Genome Database phenotype annotations

Parent terms: is a resistance to chemicals: decreased

Genes whose perturbation gives this phenotype (8):
- ELO2 (fatty acid elongase ELO2): null, classical genetics PMID:23874964; null, systematic mutation set PMID:23874964
- IPT1 (inositolphosphotransferase): null, classical genetics PMID:23874964; null, systematic mutation set PMID:23874964
- OPI9 (Dubious open reading frame; unlikely to encode a functional protein, based on available experimental and comparative sequence data; partially overlaps the verified ORF VRP1/YLR337C): null, classical genetics PMID:23874964; null, systematic mutation set PMID:23874964
- ORM2 (sphingolipid homeostasis protein ORM2): null, classical genetics PMID:23874964; null, systematic mutation set PMID:23874964
- SKN1 (beta-glucan synthesis-associated protein SKN1): null, classical genetics PMID:23874964; null, systematic mutation set PMID:23874964
- SUR1 (mannosylinositol phosphorylceramide synthase catalytic subunit SUR1): null, classical genetics PMID:23874964; null, systematic mutation set PMID:23874964
- SUR2 (sphingosine hydroxylase): null, classical genetics PMID:23874964; null, systematic mutation set PMID:23874964
- YSP2 (Ysp2p): null, classical genetics PMID:23874964; null, systematic mutation set PMID:23874964
